GO term: protein lipoylation
Species: Rattus norvegicus
Database: Gene Ontology annotations
Description: The lipoylation of peptidyl-lysine to form peptidyl-N6-lipoyl-L-lysine.
Identifier: GO:0009249
Synonyms: peptidyl-lysine lipoylation; protein-lipoic acid cofactor linkage
Parent terms: is a peptidyl-lysine modification; is a protein maturation
Aspect: biological process
Evidence codes: IEA electronic annotation; ISO sequence orthology

Genes annotated directly (5):
- Bola3 (bolA family member 3): acts upstream of or within, ISO
- Lias (lipoic acid synthetase): involved in, IEA; ISO
- Lipt1 (lipoyltransferase 1): involved in, IEA; ISO
- Lipt2 (lipoyl(octanoyl) transferase 2): involved in, IEA; ISO
- Ndufab1 (NADH:ubiquinone oxidoreductase subunit AB1): involved in, ISO
